SOSS complex
Xenopus laevis, Gene Ontology annotations

A protein complex that functions downstream of the MRN complex to promote DNA repair and the G2/M checkpoint. The SOSS complex associates with single-stranded DNA at DNA lesions and is composed of SOSS-B (SOSS-B1/OBFC2B or SOSS-B2/OBFC2A), SOSS-A/INTS3 and SOSS-C/C9orf80.

Identifier: GO:0070876
Parent terms: is a nuclear protein-containing complex
Aspect: cellular component
Evidence codes: IEA electronic annotation; ISS sequence or structural similarity

Genes annotated directly (3):
- nabp2.S (nucleic acid binding protein 2 S homeolog): part of, ISS
- inip.S (INTS3 and NABP interacting protein S homeolog): part of, IEA; ISS
- nabp2.L (nucleic acid binding protein 2 L homeolog): part of, ISS
